Organism: Homo sapiens
Source: Enrichr library Enrichr Users Contributed Lists 2020
Set type: gene lists contributed by users
Resource: https://maayanlab.cloud/Enrichr

Genes (1692):
A4GALT AACS ABCA1 ABCA7 ABCC6 ABCG1 ABHD10 ABHD15 ABI1 ABI2 ABTB2 ACAD9 ACER2 ACOT7 ACOXL ACSF3 ACSL3 ACSS2 ACTR5 ADA ADAD2 ADAM11 ADAM19 ADAM22 ADAM6
ADAMTS16 ADAMTS7 ADAMTS9 ADAMTSL4 ADAP1 ADCK2 ADCY7 ADCYAP1R1 ADI1 ADORA2A ADORA3 ADPRHL1 ADRA1B ADRA2B ADRB1 AEBP1 AGBL3 AGXT AHCY AHNAK AHRR AK2 AKAP13 AKNA AKR1B10
AKR1B15 AKT1 ALDH3B1 ALDH3B2 ALG1 ALG1L2 ALKBH5 ALOX15 ALOX5 ALOX5AP ALPK2 AMBP AMIGO3 AMN AMPD3 AMZ1 ANAPC7 ANKH ANKLE2 ANKRD11 ANKRD13D ANKRD2 ANKRD33B ANKRD44 ANTXRL
ANXA11 ANXA9 AOX2P AP1B1 AP1M1 AP1M2 AP1S3 APLNR APOBEC3B APOBEC3D APOBEC3F APOBEC3G APOBEC3H APRT AQP7 AQP7B AQP7P3 ARAP1 ARF1 ARFGAP3 ARFGEF2 ARHGAP22 ARHGAP24 ARHGEF18 ARID3A
ARID3B ARK2C ARL3 ARL4C ARL5C ARMC9 ARRDC2 ARRDC5 ARTN ARVCF ASAH2 ASCC3 ASPRV1 ATIC ATOH8 ATP10A ATP10B ATP13A2 ATP2A3 ATP2B2 ATP6V1C1 ATP8B1 ATP8B2 ATXN1 ATXN7L1
AURKAIP1 AUTS2 AVP AVPR2 B4GALT1 B4GALT5 BAIAP2 BANP BARHL1 BAZ2A BBC3 BBS10 BBS5 BCAT2 BCL2L1 BCL2L13 BCL2L14 BCL3 BCL7A BCR BDNF BHLHE23 BHLHE40 BICD1 BICD2
BID BIN1 BLK BLNK BMP2 BMP7 BMP8A BMP8B BNIP3 BORCS8-MEF2B BSDC1 BSPRY BTBD19 BTBD2 BTC BTG2 BUB1B-PAK6 C1QL3 C2CD4C CA11 CA5A CACNA1B CACNG2 CACYBP CALML3
CALY CAMK1D CAMKV CAMP CAPN10 CAPZB CARD11 CARD9 CARS2 CBFA2T2 CBFA2T3 CBLB CBX4 CBX7 CCDC13 CCDC57 CCDC59 CCDC74A CCDC74B CCDC88B CCDC88C CCDC9 CCDC97 CCK CCL1
CCND3 CCNY CCT8L1P CCT8L2 CD14 CD28 CD300LB CD300LD CD320 CD33 CD37 CD40 CD44 CD47 CD82 CD83 CD93 CDC25A CDC42BPB CDC42BPG CDC42SE2 CDCA2 CDCA7L CDH1 CDH17
CDK11A CDK11B CDK13 CDKN1A CDT1 CDYL CEBPE CEL CELA1 CELF2 CEP68 CFAP144 CFAP144P1 CHAC1 CHADL CHD2 CHD7 CHD9 CHID1 CHMP4B CHMP4BP1 CHRM2 CHST8 CIDEB CIRBP
CISH CLDN23 CLDN4 CLDN9 CLEC16A CLEC18A CLEC18B CLEC18C CLEC2D CLEC3B CLEC4C CLIC4 CLMN CLNK CLRN3 CLTB CMIP CMKLR1 CMPK2 CMTM3 CNDP2 CNIH2 CNNM2 CNOT6 CNPY3
CNTNAP4 CNTROB COL15A1 COL25A1 COL5A2 COMMD6 COMP CORO1C COTL1 COX4I1 COX7B2 COX8A CPLX1 CPNE5 CPT1A CR1 CR1L CR2 CRB2 CREB3L2 CREBBP CREG1 CREG2 CRNN CROCC
CRTC1 CRYAA CRYBB1 CRYM CSE1L CSF1R CSF2RB CSGALNACT1 CSPG4 CST3 CST7 CST9 CST9L CST9LP1 CT45A1 CT45A10 CT45A2 CT45A3 CT45A5 CT45A6 CT45A7 CT45A8 CT45A9 CTCF CTDP1
CTRB1 CTRB2 CTSB CTSC CUEDC1 CUL1 CUX1 CUX2 CX3CR1 CXCR3 CXCR4 CXXC5 CYBA CYFIP2 CYLD CYP17A1 CYP2W1 CYP51A1 CYTH1 CYTH4 DAAM1 DAB2IP DAD1 DAG1 DAP
DAPK1 DAPK2 DBNL DCLK2 DDHD1 DDN DDOST DDX27 DDX46 DEDD2 DEF8 DEGS2 DENND3 DENND4B DERL3 DFFB DGAT2 DGKD DGKZ DHCR7 DHFR DHFR2 DHRS7B DIS3L2 DISP2
DLGAP2 DMAP1 DMRTA1 DNAJB12 DNAJB6 DNAJC1 DNAJC12 DNAJC5B DNAJC7 DNAL4 DNASE1L3 DNM1L DNMBP DOT1L DPEP3 DPP3 DPP6 DPYSL4 DR1 DRC10 DSN1 DTD1 DTNBP1 DTX1 DUSP4
DUSP5 DVL1 DVL1P1 DYNC1H1 DYRK1A DYRK1B DYRK2 E2F2 ECE1 EDC4 EDN2 EEF1A2 EEF2K EFCAB10 EFNA2 EGFL7 EHD1 ELF3 ELF4 ELFN2 ELK3 ELL ELOVL5 ELOVL6 EML1
ENDOU ENO1 ENPP6 EPB41L1 EPC2 EPCAM EPHA2 EPHA4 EPS15L1 EPS8L2 ERCC1 ERH ESRP2 ETS2 ETV3 ETV5 ETV6 EXOC2 EXOC6 EXT1 EXTL3 EYA2 EYA4 F13A1 FA2H
FAAH FADD FAF1 FAIM2 FAM110A FAM131C FAM167A FAM167B FAM178B FAM181B FAM184A FAM20B FAM3B FAM43A FAM53B FANCE FASN FASTK FASTKD5 FBLN7 FBRSL1 FBXO21 FBXO31 FBXW10 FBXW10B
FBXW12 FCGR2A FCHSD2 FER1L6 FERMT1 FES FEZ2 FGD3 FGF1 FGF17 FGF22 FGFR4 FGR FIGNL2 FKBP2 FLNC FLOT1 FMNL1 FMNL3 FNDC1 FOXA2 FOXC1 FOXD4 FOXD4L1 FOXD4L3
FOXD4L4 FOXD4L5 FOXD4L6 FOXN2 FOXP4 FOXS1 FPGS FRG1 FRG2 FRG2B FRG2C FSTL3 FTH1 FURIN FUT7 FZD8 FZR1 G6PC3 GADD45B GAL GALNT10 GALNT2 GAS6 GCH1 GCNT1
GDF15 GEMIN7 GFI1 GFRA4 GGA2 GGT1 GGT2P GGT3P GGTA1 GGTLC1 GGTLC2 GGTLC3 GIMAP8 GINS2 GINS3 GLCCI1 GLIPR1 GLIS2 GLIS3 GLO1 GLT1D1 GMEB2 GNA11 GNA12 GNA13
GNA15 GNAI2 GNAZ GNB1L GNG7 GOLPH3 GOLT1A GON4L GOT1 GP5 GPHN GPNMB GPR132 GPR137B GPR142 GPR153 GPR17 GPR183 GPR35 GPR37L1 GPR39 GPR55 GPRC5A GRAMD1B GRAMD4
GRAP GRAPL GRB14 GRB2 GRHL2 GRHPR GRIN2B GRIN2C GRIP1 GRK5 GRK6 GRM4 GSDMC GSN GSX1 GTF2E2 GTF2IRD1 GTSF1L GUCA1B GUCY2D GUK1 GYPA GYPB GYPE GZMB
GZMH GZMM HCFC1R1 HCN2 HDAC4 HDAC5 HDAC7 HEBP2 HELZ HHIP HINT3 HIRA HIVEP3 HMGB1 HMGB2 HMGN3 HMOX1 HNRNPUL1 HPD HRH2 HRNR HS6ST1 HSD17B14 HSH2D HSPA9
HTRA4 HUS1 HVCN1 HYAL2 ICAM2 ICOS ID2 IDE IDH3A IER2 IER3 IER5 IFNAR1 IFNAR2 IFNGR1 IGF2R IGFBP3 IGFBP4 IKZF1 IL10RA IL15RA IL17A IL17C IL1R2 IL21R
IL4R IL6 IL7R IL9 IMPG2 INF2 INO80C INPP4A INPP5A INPPL1 INSIG1 INSM1 INSM2 INSRR INTS1 IPO5 IQCE IQGAP2 IQSEC1 IQSEC3 IRF1 IRF2 IRF4 IRF5 IRF8
ISG20 ISYNA1 ITGA4 ITGA8 ITGB2 ITGB5 ITM2C JAG2 JARID2 JAZF1 JMJD4 JPH3 JUNB JUND KANK1 KATNB1 KAZALD1 KBTBD13 KCNA2 KCNAB3 KCNH2 KCNIP1 KCNJ12 KCNJ18 KCNK12
KCNK7 KCNMA1 KCNMB1 KCNN3 KCNQ1 KCNQ1OT1 KCTD12 KCTD5 KDM1A KDM1B KDM2A KDM2B KDM4B KDM6B KHK KIAA1614 KIAA2013 KIF13B KIF14 KIF5C KIFC3 KLC1 KLC2 KLF13 KLF16
KLF6 KLHDC4 KLHDC8A KLHL14 KLHL24 KLHL26 KLHL33 KLHL6 KLK1 KPTN KRABD3 KRI1 KRT18 KRT5 KRT7 KRT80 KRTAP5-10 KRTAP5-2 KRTAP5-7 KSR2 LAIR1 LAIR2 LAMA2 LAMA5 LAMC2
LAPTM5 LASP1 LAT2 LBH LCT LDLRAD2 LDLRAD3 LEFTY2 LFNG LGMN LGR6 LHX5 LIF LIG1 LILRA1 LILRA2 LILRA3 LILRA4 LILRA6 LILRB1 LILRB2 LILRB5 LIMD1 LIME1 LINGO3
LIPC LIX1L LMNB2 LONRF1 LONRF2 LOXL4 LPCAT1 LPGAT1 LPIN1 LRFN2 LRFN4 LRP5 LRP8 LRRC14B LRRC25 LRRC26 LRRC27 LRRC37A LRRC37A2 LRRC37A3 LRRC37B LRRK1 LRRN4 LTBP3 LY6G6E
LY86 LY9 LYG2 LYL1 LYST LZTS1 MAD1L1 MAK MAL2 MAN1A1 MAP1A MAP1LC3A MAP2K3 MAP3K5 MAP6 MAP7D1 MAPK11 MAPK8 MAPKAPK2 MARCO MAVS MAX MBP MBTPS1 MC3R
MCAM MCAT MCCC1 MCF2L MCFD2 MCM3AP MCM6 MCOLN3 MCPH1 MDFIC MDGA1 MDM2 MED13 MED13L MED30 MED9 MEF2B MEF2D MESP1 MET MEX3C MFAP4 MFN2 MFNG MFSD2A
MFSD6L MGAT3 MGAT4A MGAT5 MGLL MGMT MIF4GD MIIP MIR138-1 MIR146A MIR191 MIR199A1 MIR199B MIR200B MIR202 MIR214 MIR215 MIR23A MIR26A2 MIR339 MIR346 MIR484 MIR488 MIR671 MKLN1
MME MMEL1 MMP15 MMP17 MMP21 MMP23B MNDA MNS1 MOXD1 MPEG1 MPRIP MRPL14 MRPL23 MRPL34 MRPL35 MRPS10 MRPS18A MRPS23 MRPS33 MRPS6 MS4A10 MTA1 MTBP MTIF3 MTMR12
MTSS1 MUC1 MUC17 MUC2 MUC20 MUC6 MVP MXD3 MXD4 MYB MYBL2 MYBPH MYL10 MYLK MYO15B MYO1B MYO7A MYOCD N4BP3 NADK NAMPT NANOS1 NARS2 NBEAL1 NCAPG2
NCF1 NCF1B NCF1C NCF2 NCF4 NCKAP5L NCOR2 NDUFA12 NDUFB10 NDUFS6 NEDD1 NEDD9 NEIL2 NEK2 NEK6 NES NEURL1B NEURL2 NFATC1 NFATC2 NFATC2IP NFATC3 NFATC4 NFIC NGFR
NGRN NHP2 NID1 NINL NIPAL4 NKD2 NKX6-2 NLRP2 NLRP7 NOC4L NOG NOL10 NOS1AP NOTCH1 NOTUM NPAS4 NPC1 NPHP4 NPPB NPTX2 NPY NR2E3 NR4A1 NR5A1 NR5A2
NRCAM NRXN2 NTHL1 NTN1 NTRK1 NUAK2 NUBP1 NUDT16L1 NUDT22 NUDT7 NUMBL NUP210 NUP98 OAS2 OBP2A OBP2B OCA2 OCIAD1 ODC1 ODF1 OGDH OGFOD1 OLFML2B OLIG3 OR1D2
OR1D4 OR1D5 OR2T1 OR2W3 OR4F16 OR4F17 OR4F21 OR4F29 OR4F3 OR4F4 OR4F5 ORAI2 OSBP2 OSBPL10 OSBPL3 OSGIN1 OTOA OVOL1 P2RX1 P2RX2 P2RX7 P2RY6 PABPN1L PACRG PACS2
PACSIN1 PACSIN2 PAK6 PALM PANK3 PANK4 PARD6G PARK7 PARM1 PARP10 PARP2 PAWR PAX1 PAX5 PBK PC PCDHGC5 PCMTD1 PCSK2 PCSK6 PDCD1LG2 PDE4DIP PDE5A PDGFB PDP2
PDPK1 PDPK2P PDXDC1 PDXDC2P PDZD2 PDZK1 PDZK1P1 PEX26 PFDN1 PFKFB3 PGLS PHACTR1 PHACTR3 PHC3 PHF19 PI4KA PIK3AP1 PIK3CG PIK3R5 PIM3 PIP4K2A PITPNA PITPNM2 PKD1L1 PKD2
PKHD1L1 PKIB PKN3 PLA2G15 PLA2G5 PLB1 PLCG2 PLD4 PLD6 PLEKHF2 PLEKHG3 PLIN3 PLP2 PLS3 PLTP PLXNA1 PLXNA4 PLXNB2 PLXNC1 PLXND1 PMAIP1 PMCH PMCHL1 PMCHL2 PMEPA1
PMFBP1 PMP22 POC1A PODXL POLE4 POLG POLL POLR2J POLR2J2 POLR2J3 POLR3D POMT1 POU2F2 POU6F2 PPARD PPCDC PPFIA4 PPIL2 PPM1L PPP1R14B PPP1R15A PPP1R16B PPP2CA PPP2R5C PPP4R1
PRAM1 PRDM11 PREX1 PRF1 PRG2 PRKACA PRKAG2 PRKCB PRKCD PRKCZ PRM1 PRMT2 PRMT7 PROX1 PROX2 PRPF40A PRR7 PSAP PSMD14 PSMD7 PSMG1 PSTPIP1 PTBP1 PTCH1 PTCRA
PTGER4 PTGIR PTGIS PTH1R PTP4A3 PTPN11 PTPN4 PTPN7 PTPRCAP PTPRE PTPRN2 PTPRS PTRH1 PUS1 PVR PWP1 PWWP2B PYGB PYGM PYHIN1 QKI QTGAL RAB11FIP1 RAB15 RAB20
RAB2A RAB35 RAB38 RAB42 RABGAP1L RAC2 RALB RANBP17 RAP1GAP2 RAP2B RARA RASA3 RASA4 RASA4B RASD1 RASGRP2 RASSF2 RASSF4 RASSF5 RASSF9 RBM28 RBM38 RBM5 RCSD1 RCVRN
REEP3 RELN RELT REPIN1 RERE REXO1 RFC2 RFT1 RFX4 RGS12 RGS14 RGS3 RGS7 RGSL1 RHBDF2 RHOD RHOF RHOT1 RHOU RIBC2 RILPL2 RIN2 RIN3 RNF121 RNF122
RNF126 RNF141 RNF144B RNF149 RNF166 RNF19A RNF19B RNF24 RNF44 RNF7 ROR1 ROR2 RORC RPA1 RPF2 RPGRIP1 RPH3AL RPL19 RPL31 RPL38 RPRML RPS17 RPS6KA1 RPS6KA2 RRBP1
RRN3 RRN3P2 RRS1 RSPH1 RUFY4 RUMY1 RUMY2 RUMY3 RUMY4 RXFP4 RXRA RXRG S100A16 S100A2 S100A6 SACK1F SACK1G SASH1 SBF1 SBNO2 SCARB2 SCGB1A1 SCML4 SCN5A SCN9A
SCT SCYL3 SDCBP2 SEC16A SEC61A2 SEC61B SECISBP2 SECISBP2L SELPLG SEMA4B SEMA4D SEMA5A SEMA5B SEMA6B SEMA7A SENP2 SERINC2 SERPINB7 SERPINB9 SERPINE1 SERPINF1 SERPINI1 SETD4 SFMBT2 SFRP5
SGSM1 SGSM3 SH2B2 SH2B3 SH2D3C SH2D7 SH3BGRL3 SH3BP2 SH3BP4 SH3BP5 SH3GLB2 SH3KBP1 SH3TC1 SHANK2 SHB SHC3 SHD SIGLEC1 SIGLEC10 SIGLEC11 SIGLEC16 SIGLEC24P SIGLEC6 SIGLECL1 SIK1
SIPA1L3 SIRPA SIRPB1 SIRPG SIVA1 SIX2 SLAMF1 SLC12A3 SLC12A7 SLC12A8 SLC14A1 SLC15A4 SLC15A5 SLC16A7 SLC17A7 SLC19A2 SLC1A4 SLC20A1 SLC22A23 SLC22A8 SLC23A2 SLC26A11 SLC27A3 SLC2A1 SLC2A10
SLC2A9 SLC30A10 SLC32A1 SLC35C1 SLC38A1 SLC38A12 SLC38A8 SLC39A14 SLC39A3 SLC39A9 SLC43A2 SLC43A3 SLC44A3 SLC45A4 SLC47A1 SLC47A2 SLC48A1 SLC4A8 SLC5A8 SLC6A12 SLC6A19 SLC6A3 SLC6A6 SLC6A7 SLC7A13
SLC7A5 SLC7A6 SLC9A1 SLC9A3 SLC9A8 SLCO2B1 SLCO4A1 SLCO5A1 SLFN5 SLIT1 SLITRK5 SLMAP SMAD3 SMAD7 SMPD3 SMTNL1 SNAI1 SNAI3 SNAP29 SNN SNRPE SNTA1 SNX10 SNX9 SOCS3
SORD SP7 SPACA1 SPAG8 SPATA18 SPEG SPHK1 SPIB SPIC SPPL2B SPRED2 SPRN SPRY2 SPRY4 SPSB1 SPTBN5 SRC SREBF1 SRGN SRP14 SRPK1 SSR1 SSTR2 ST18 ST3GAL1
ST3GAL2 ST3GAL3 ST6GALNAC4 ST8SIA5 ST8SIA6 STAB2 STAG3 STARD10 STARD5 STAT3 STAT5A STIM1 STIP1 STK10 STK11 STMN3 STOML1 STRN STT3B STX11 STX2 STX6 SUB1 SULF2 SUMO3
SUN1 SUSD3 SYCE1L SYK SYN3 SYNE2 SYNGR2 SYNM SYNPO SYT2 SYT4 SYT5 TACR2 TADA2B TAF1C TAF2 TAF3 TAF8 TAGLN2 TARBP1 TAS2R1 TAS2R16 TBC1D10C TBC1D13 TBC1D14
TBC1D16 TBC1D24 TBC1D4 TBL1X TBL1XR1 TBL1Y TBL2 TBX1 TCF23 TCF3 TCFL5 TCP11 TDO2 TEF TERT TESC TET3 TEX19 TEX2 TFAP2C TFAP2D TFEB TFRC TGFB1 TGIF1
THBS1 TIGIT TIMM13 TIMP2 TLR9 TM4SF20 TM6SF1 TMED10 TMEM106A TMEM120A TMEM121 TMEM132B TMEM132C TMEM14B TMEM14C TMEM14DP TMEM14EP TMEM160 TMEM170A TMEM181 TMEM182 TMEM184B TMEM53 TMEM63A TMEM74
TMEM86A TMEM8B TMPPE TMPRSS13 TNFAIP1 TNFAIP3 TNFAIP8 TNFRSF10A TNFRSF10B TNFRSF10C TNFRSF10D TNFRSF13B TNFRSF18 TNFRSF1A TNFRSF1B TNFSF18 TNFSF9 TNIP1 TNNI2 TOB1 TOM1 TOP1 TOX2 TP53I11 TPCN1
TPCN2 TPD52L2 TPPP TPRA1 TPST2 TRABD TRAF4 TRAF6 TRAM1L1 TRAPPC9 TREH TREML2 TRERF1 TRIL TRIM50 TRIM56 TRIM72 TRIM8 TRIT1 TRMT61A TRPM8 TRRAP TSHB TSHR TSPAN11
TSPAN17 TSPAN32 TSPYL2 TTC24 TTC39A TTC39C TTLL12 TUBA8 TUBB TUFT1 TXNDC5 TYROBP UBE2E3 UBE2F UBE2J1 UBE2T UBE3A UCK1 UCK2 UCP2 UGCG UGT1A3 UGT1A4 UGT1A5 ULK1
UNC93B1 UPF3A UPK3A URB2 USP14 USP20 USP24 UTF1 UTRN VASH2 VASP VAV2 VCL VDR VN1R17P VN1R5 VOPP1 VPREB1 VPS13D VPS18 VPS37C VPS4B VWCE WASF2 WDR1
WDR18 WDR26 WDR81 WDR86 WDSUB1 WEE1 WLS WNT10A WNT4 WNT7B WNT8A WNT9A XIRP1 XIRP2 XKR9 XPO1 XYLT1 YKT6 YY1AP1 ZBP1 ZBTB2 ZBTB41 ZBTB48 ZBTB7B ZC3H12A
ZC3H15 ZC3H18 ZC3H3 ZDHHC11 ZDHHC11B ZDHHC18 ZDHHC7 ZFAT ZFHX3 ZFP36L2 ZFP41 ZFP57 ZFPM1 ZFPM2 ZFYVE26 ZMAT5 ZMIZ1 ZMYM2 ZMYND8 ZNF124 ZNF136 ZNF22 ZNF267 ZNF280B ZNF296
ZNF496 ZNF503 ZNF592 ZNF648 ZNF664 ZNF670 ZNF706 ZNF707 ZNF750 ZNF836 ZNF841 ZNF878 ZNF880 ZNRF2 ZSCAN20 ZXDC ZYX

Gene set: INTERACTOMIC ANALYSIS
